# trypanosomiasis

Organism: Homo sapiens
Source: Alliance of Genome Resources disease annotations
Evidence codes: IEA electronic annotation; IEP expression pattern

A parasitic protozoa infectious disease that involves infection caused by parasitic protozoan of the genus Trypanosoma in animals and humans.

Associated genes (5):
- ADA (adenosine deaminase): marker via orthology, IEA based on Ada (Rno)
- IL4 (interleukin 4): marker via orthology, IEA based on Il4 (Rno)
- BCHE (butyrylcholinesterase): marker via orthology, IEA based on Bche (Rno)
- A2M (alpha-2-macroglobulin): marker via orthology, IEA based on A2m (Rno)
- CXCL8 (C-X-C motif chemokine ligand 8): marker, IEP PMID:25375156

Further genes annotated to more specific terms (21):
CCL18, CCL2, CCL3, CCL3L1, CCL3L3, CCL5, CHRM2, F2, FOS, HCRT, HLA-DRB1, HSPA4, IFNG, NOS2, PIGB, PMCH, PMCHL1, PMCHL2, PRG2, SOAT1, VIM

Identifier: DOID:10113
Synonyms: Trypanosomiases
Parent terms: is a parasitic protozoa infectious disease; is a Euglenozoa Infections
Child terms with annotated genes: sleeping sickness (7); Chagas disease (14)
